Organism: Homo sapiens
Source: Enrichr library GlyGen Glycosylated Proteins 2022
Set type: proteins carrying a glycan
Resource: https://www.glygen.org/

Genes (53):
- ACE2 (angiotensin converting enzyme 2)
- ASPN (asporin)
- AZGP1 (alpha-2-glycoprotein 1, zinc-binding)
- BGN (biglycan)
- CALU (calumenin)
- CD59 (CD59 molecule (CD59 blood group))
- CDH5 (cadherin 5)
- CELSR1 (cadherin EGF LAG seven-pass G-type receptor 1)
- CLU (clusterin)
- COL12A1 (collagen type XII alpha 1 chain)
- COL14A1 (collagen type XIV alpha 1 chain)
- COMP (cartilage oligomeric matrix protein)
- CTSF (cathepsin F)
- DCN (decorin)
- DSG2 (desmoglein 2)
- ECM1 (extracellular matrix protein 1)
- EPO (erythropoietin)
- FMOD (fibromodulin)
- FN1 (fibronectin 1)
- HEXA (hexosaminidase subunit alpha)
- ITIH4 (inter-alpha-trypsin inhibitor heavy chain 4)
- JCHAIN (joining chain of multimeric IgA and IgM)
- KLK3 (kallikrein related peptidase 3)
- KNG1 (kininogen 1)
- KRT8 (keratin 8)
- LAMA4 (laminin subunit alpha 4)
- LAMP2 (lysosome associated membrane protein 2)
- LGALS3BP (galectin 3 binding protein)
- LTF (lactotransferrin)
- LUM (lumican)
- MATN4 (matrilin 4)
- MMP1 (matrix metallopeptidase 1)
- MSLN (mesothelin)
- NPNT (nephronectin)
- OLFML3 (olfactomedin like 3)
- PAEP (progestagen associated endometrial protein)
- PIGR (polymeric immunoglobulin receptor)
- PLAT (plasminogen activator, tissue type)
- PLBD1 (phospholipase B domain containing 1)
- PLOD2 (procollagen-lysine,2-oxoglutarate 5-dioxygenase 2)
- POSTN (periostin)
- PPT1 (palmitoyl-protein thioesterase 1)
- PROM1 (prominin 1)
- PSAP (prosaposin)
- PTGDS (prostaglandin D2 synthase)
- PTGFRN (prostaglandin F2 receptor inhibitor)
- SMARCAL1 (SNF2 related chromatin remodeling annealing helicase 1)
- STC2 (stanniocalcin 2)
- SULF1 (sulfatase 1)
- THBS1 (thrombospondin 1)
- THPO (thrombopoietin)
- TIMP1 (TIMP metallopeptidase inhibitor 1)
- WFDC2 (WAP four-disulfide core domain 2)

Gene list: G72667IM
